Organism: Homo sapiens
Source: miEAA, miRTarBase mature

microRNAs (1):
hsa-miR-335-5p

microRNA set: MYCT1
